Phenotype: decreased uterine fat pad weight
Species: Mus musculus
Database: Mouse Genome Informatics, Mammalian Phenotype annotations of single-gene genotypes
Description: less than average weight of the encapsulated adipose tissue associated with the uterus
Identifier: MP:0009307
Synonyms: decreased uterine fat depot weight; reduced uterine fat depot weight; reduced uterine fat pad weight
Parent terms: is a abnormal uterine fat pad morphology

Genes whose perturbation gives this phenotype (3):
- Cebpb (CCAAT/enhancer binding protein beta): Cebpb<tm1Vpo>/Cebpb<tm1Vpo> PMID:9916132
- Fabp2 (fatty acid binding protein 2, intestinal): Fabp2<tm1Mto>/Fabp2<tm1Mto> PMID:11023988
- Pla2g1b (phospholipase A2, group IB, pancreas): Pla2g1b<tm1Dyh>/Pla2g1b<tm1Dyh> PMID:12376327
